Organism: Mus musculus
Source: miEAA, miRWalk GO mature

microRNAs (12):
mmu-miR-16-5p, mmu-miR-17-5p, mmu-miR-24-3p, mmu-miR-301b-3p, mmu-miR-541-5p, mmu-miR-135a-5p, mmu-miR-15a-5p, mmu-miR-7b-5p, mmu-miR-181a-5p, mmu-miR-19b-3p, mmu-miR-223-3p, mmu-miR-20a-5p

microRNA set: GO0007617 mating behavior
